Phenotype: Broad 2nd toe
Species: Homo sapiens
Database: Human Phenotype Ontology gene annotations
Description: A broad appearance of the second toe.
Identifier: HP:0100040
Synonyms: Wide 2nd toe
Parent terms: is a Broad toe; is a Abnormal second toe morphology

Genes with this phenotype in their diseases (3):
- CEP295 (centrosomal protein 295): Seckel syndrome 11 (OMIM:620767, 3/4)
- PIGL (phosphatidylinositol glycan anchor biosynthesis class L): CHIME syndrome (OMIM:280000, 6/7)
- SMARCA2 (SWI/SNF related BAF chromatin remodeling complex subunit ATPase 2): intellectual disability-sparse hair-brachydactyly syndrome (OMIM:601358, 1/3)
